# tarsal segment

Organism: Drosophila melanogaster
Source: FlyBase phenotype annotations (phenotypic class, or the anatomical structure affected)

A segment of the tarsus of the adult leg. The first tarsal segment, the metatarsus, is proximally connected to the tibia. Tarsal segments are covered in 8 longitudinal rows of bristles, with row 1 being the most ventral.

Genes whose perturbation gives this phenotype (59):
- Abd-B (Abdominal B): Abd-B<unspecified> (cell autonomous, ectopic, somatic clone) PMID:11152632
- Antp::Scr: Antp::Scr<G26.hs> (ectopic) PMID:8101003; Antp::Scr<G17.hs> (ectopic) PMID:8101003
- app (approximated): app<s>
- ats (abnormal tarsi): ats<1>
- b (black): Adc<b-1>
- bowl (brother of odd with entrails limited): bowl<1> (somatic clone) PMID:14597202; bowl<2> (somatic clone) PMID:14573519
- Bre1 (Bre1): Bre1<01640> (somatic clone) PMID:15691768
- bs (blistered): bs<03267> PMID:9550715
- csw (corkscrew): csw<5> PMID:8948575; csw<LE120> PMID:8948575
- D (Dichaete): D<87> (somatic clone) PMID:10625538
- dac (dachshund): dac<3> (somatic clone) PMID:11714676
- dachs (dachs): dachs<GC13> (somatic clone) PMID:16735478; dachs<GC13> PMID:16735478; dachs<1>
- dco (discs overgrown): dco<3> PMID:10556065; dco<S053813> PMID:10556065; dco<S139602> PMID:10556065; 4 more
- Delta (delta): Delta<NB+CB2A-HA> PMID:40050848; Delta<M1> (somatic clone) PMID:9806911; Delta<6B> (heat sensitive) PMID:10357942; 3 more
- Dlish (Dachs ligand with SH3s): Dlish<c> (adult stage) PMID:27746048; Dlish<04> (adult stage) PMID:27746048
- Dll (Distal-less): Dll<IM1> (ectopic) PMID:1634999; Dll<17> (somatic clone) PMID:9834190; Dll<17> (somatic clone) PMID:9303541; 10 more
- dpp (decapentaplegic): dpp<d6> PMID:9691040
- ds (dachsous): ds<ΔB.Flag> PMID:39373700; ds<52k>; ds<ΔC.Flag> PMID:39373700; 2 more
- dve (defective proventriculus): dve<01738> (somatic clone) PMID:17893729
- en (engrailed): en<CX1> PMID:8849895
- fj (four-jointed): fj<1> PMID:8606003; fj<d2> PMID:8606003; fj<p1> PMID:8606003
- fz (frizzled): fz<1> PMID:11973308
- Gart (GART trifunctional enzyme): Gart<2> PMID:2108904; Gart<4> PMID:2108904; Gart<5> PMID:2108904; 5 more
- hth (homothorax): hth<Meis1-P2> (ectopic, somatic clone) PMID:11520984; hth<hs.PP> (heat sensitive) PMID:9450936
- klu (klumpfuss): klu<212lR13c> PMID:9272953; klu<G410> PMID:9272953; klu<819lR29> PMID:9272953; 10 more
- kuz (kuzbanian): kuz<k01405> PMID:9428413
- lawc (leg arista wing complex): lawc<unspecified> (ectopic) PMID:10867882
- lme (lame): lme<1>
- lqf (liquid facets): lqf<FDD9> (heat sensitive) PMID:10725248
- M(3)80 (Minute (3) 80): M(3)80<1> (heat sensitive) PMID:6795082
- Mad (Mothers against dpp): Mad<12> (somatic clone) PMID:12114628; Mad<apg> (heat sensitive); Mad<apg>
- mor (moira): mor<2> (somatic clone) PMID:9256357; mor<4> (somatic clone) PMID:9256357; mor<1> (somatic clone) PMID:9256357
- N (Notch): N<spl-1> (heat sensitive) PMID:4208024; N<nd-2> (heat sensitive); N<264-103> (heat sensitive) PMID:4208024; 4 more
- odd (odd skipped): odd<5> (somatic clone) PMID:14573519
- osa (osa): osa<308> (somatic clone) PMID:19306864
- pb (proboscipedia): pb<Q50K.αTub84B> PMID:9362475; pb<Q50K.hs> (heat sensitive) PMID:10322642; pb<27> (ectopic, somatic clone) PMID:9362475
- pho (pleiohomeotic): pho<c> (P-stage) PMID:8313991; pho<b> (P-stage) PMID:8313991
- pk (prickle): pk<EP2557> PMID:10485852
- pod-foot (pod foot): pod-foot<1>
- rk (rickets): rk<2> (heat sensitive); rk<1> PMID:20807433; rk<4> PMID:12151362
- rn (rotund): rn<2>; rn<13-1>; rn<921314>; 5 more
- rta (reduced tarsi): rta<1>
- Scr (Sex combs reduced): Scr<hs.PP> (ectopic) PMID:9362475; Scr<unspecified> (ectopic) PMID:11566098
- Sec61beta (Sec61 beta subunit): Sec61β<14448> (somatic clone) PMID:10564656
- sgg (shaggy): sgg<M1-1> (somatic clone, increased number) PMID:9056781
- sht (short tarsi): sht<1>
- sno (strawberry notch): sno<1>
- ss (spineless): ss<D114.2> PMID:9573046; ss<a> (ectopic) PMID:12571108; ss<asnB>; 25 more
- Taldo (Transaldolase): tal<S18> (somatic clone) PMID:21527259; tal<KG01680> PMID:17439302; tal<KG> PMID:17439302; 1 more
- TfAP-2 (Transcription factor AP-2): TfAP-2<1215> PMID:17893729; TfAP-2<15> PMID:17893729
- tgo (tango): tgo<1> (somatic clone) PMID:10433921
- thick (thick): thick<1>
- thl (thick legs): thl<1>
- tkv (thickveins): tkv<8> (ventral) PMID:9012514; tkv<8> (dorsal) PMID:9012514
- Tollo (tollo): Tollo<58> PMID:21158756; Tollo<59> PMID:21158756
- Trf2 (TATA box binding protein-related factor 2): Trf2<P1> (ectopic) PMID:17015475
- Vang (Van Gogh): Vang<Tbs42> PMID:9725839; Vang<4041> PMID:9725839; Vang<14-11> PMID:9725839; 4 more
- vg (vestigial): vg<X>
- wg (wingless): wg<l-12> (heat sensitive) PMID:12114628

Further genes annotated to more specific terms (107):
Ser Ir56b fd96Ca HnRNP-K C15 mfs(3)G eff vtd her tra2 Sb CycC Sp1 ci Hcf hry Dsp1 scd Bar pyd ix qm E(z) l(2)28Aa lolal
put skd l(2)05271b hh His3 RasGAP1 hfp KG01932 cos RpL15 ptc 5-SZ-3716 frtz amos Asx Su(var)3-7 wiser gpp fu ph-d Med sc mxc shi ti
Cdk8 ovo Sxl noi Pcl fng esc l(2)gd1 por sx l(1)63 Ablp jing Antp thic crm ex B-H2 B-H1 ac Metatarsi-irregular Scm Chi Pka-C1 lin
dsh Psc Sce pygo vlc bab2 wapl y ph-p Gug Dipr Polr2A bab1 Pc PCNA dsx corto HDAC1 prt U2af38 pfy Ubx tra coro trx
kis Trl al cg trh kto Poxn

Identifier: FBbt:00004646
Synonyms: tarsomere
Parent terms: is a segment of leg; part of tarsus
Child terms with annotated genes: metatarsus (106); tarsal segment 2 (28); tarsal segment 3 (28); tarsal segment 4 (36); prothoracic tarsal segment (89); mesothoracic tarsal segment (26); metathoracic tarsal segment (18); tarsal segment 5 (9)
